GO term: extrinsic component of endosome membrane
Species: Bos taurus
Database: Gene Ontology annotations
Description: The component of an endosome membrane consisting of gene products and protein complexes that are loosely bound to one of its surfaces, but not integrated into the hydrophobic region.
Identifier: GO:0031313
Parent terms: is a extrinsic component of organelle membrane; part of endosome membrane
Aspect: cellular component
Evidence codes: ISS sequence or structural similarity

Genes annotated directly (1):
- SNX10 (sorting nexin 10): located in, ISS
